elongin complex
Rattus norvegicus, Gene Ontology annotations

A transcription elongation factor complex that suppresses RNA polymerase II pausing, and may act by promoting proper alignment of the 3'-end of nascent transcripts with the polymerase catalytic site. Consists of a transcriptionally active Elongin A subunit (about 100 kDa) and two smaller Elongin B (about 18 kDa) and Elongin C (about 15 kDa) subunits.

Identifier: GO:0070449
Synonyms: elongin (SIII) complex; transcription elongation factor SIII complex; transcription factor B (SIII) complex
Parent terms: is a transcription elongation factor complex
Aspect: cellular component
Evidence codes: IBA biological aspect of ancestor; IEA electronic annotation; ISO sequence orthology

Genes annotated directly (11):
- Elob (elongin B): part of, IEA; IBA; ISO
- Elobl3 (elongin B like 3): part of, IEA
- LOC120099279 (elongin-C-like): part of, IBA
- Epop (elongin BC and polycomb repressive complex 2 associated protein): colocalizes with, IEA | part of, ISO
- LOC134480734 (elongin-B-like): part of, IEA; IBA
- Eloc (elongin C): part of, IBA; ISO
- Elobl7 (elongin B like 7): part of, IEA
- Elobl9 (elongin B like 9): part of, IEA; IBA
- ENSRNOG00000066836: part of, IEA; IBA
- Eloa (elongin A): part of, IEA; ISO
- LOC134479390 (uncharacterized LOC134479390): part of, IEA
